Organism: Rattus norvegicus
Source: Alliance of Genome Resources disease annotations
Evidence codes: IEA electronic annotation

Associated genes (4):
- Arhgap26 (Rho GTPase activating protein 26): implicated via orthology, IEA based on ARHGAP26 (Hsa)
- Cbfb (core-binding factor subunit beta): implicated via orthology, IEA based on CBFB (Hsa)
- Flt3 (Fms related receptor tyrosine kinase 3): implicated via orthology, IEA based on FLT3 (Hsa)
- Gmps (guanosine monophosphate synthase): implicated via orthology, IEA based on GMPS (Hsa)

Disease: acute myelomonocytic leukemia
An acute myeloid leukemia that is characterized by the proliferation of both neutrophil and monocyte precursors.
Identifier: DOID:0081082
Synonyms: acute myeloid leukemia, M4; Acute Myelomonocytic Leukemias; Naegeli-Type Myeloid Leukemia
Parent terms: is a acute myeloid leukemia
